Isolated ATP synthase deficiency
Homo sapiens, Orphanet rare diseases and associated genes

Isolated ATP synthase deficiency is a rare, genetic, mitochondrial oxidative phosphorylation disorder that may present with a wide range of symptoms (including muscular hypotonia, hypertrophic cardiomyopathy, psychomotor delay, encephalopathy, peripheral neuropathy, lactic acidosis, 3-methylglutaconic aciduria) and clinical syndromes (including NARP and MILS).

Identifier: ORPHA:254913
Parent terms: is a Isolated oxidative phosphorylation complex disorder; is a Neurometabolic disease

Associated genes (8):
- ATP5F1A (ATP synthase F1 subunit alpha): disease-causing germline mutation(s), PMID:23599390
- ATP5F1D (ATP synthase F1 subunit delta): disease-causing germline mutation(s), PMID:29478781
- ATP5F1E (ATP synthase F1 subunit epsilon): disease-causing germline mutation(s), PMID:20566710
- ATP5MK (ATP synthase membrane subunit k): disease-causing germline mutation(s), PMID:29917077
- ATP5PO (ATP synthase peripheral stalk subunit OSCP): disease-causing germline mutation(s), PMID:34954817 PMID:35621276
- ATPAF2 (ATP synthase mitochondrial F1 complex assembly factor 2): disease-causing germline mutation(s), PMID:14757859
- MT-ATP6 (mitochondrially encoded ATP synthase 6): disease-causing germline mutation(s), PMID:21686774 PMID:28412374
- MT-ATP8 (mitochondrially encoded ATP synthase 8): disease-causing germline mutation(s), PMID:21686774
